Disease: Expressed Emotion
Species: Homo sapiens
Database: DisGeNET, all sources
UMLS: C0302826
Class: Mental or Behavioral Dysfunction

Score below 0.1, mostly text-mined (6):
- DRD4 (dopamine receptor D4)
- SLC6A4 (solute carrier family 6 member 4)
- ARSD (arylsulfatase D)
- NRG1 (neuregulin 1)
- SLC6A3 (solute carrier family 6 member 3)
- USF2 (upstream transcription factor 2, c-fos interacting)
